Organism: Mus musculus
Source: miEAA, miRWalk GO mature

microRNAs (10):
- mmu-let-7b-5p
- mmu-miR-149-5p
- mmu-miR-15a-5p
- mmu-miR-181a-5p
- mmu-miR-26a-5p
- mmu-miR-297a-5p
- mmu-miR-340-5p
- mmu-miR-34b-5p
- mmu-miR-362-5p
- mmu-miR-9-5p

microRNA set: GO0004439 phosphatidylinositol 4 5 bisphosphate 5 phosphatase activity
